Organism: Homo sapiens
Source: Human Reference Atlas ASCT+B tables
Organ: kidney
References: PMID:31249312, PMCID:PMC6597610; https://doi.org/10.1038/s41467-019-10861-2; https://doi.org/10.1038/s41586-020-2941-1; https://doi.org/10.1126/science.aat5031

Gene markers (6):
IL7R CD163 ITGAX CD14 MRC1 HLA-DRA

Protein markers (4):
- CD68 (CD68 molecule)
- HLA-DRA (major histocompatibility complex, class II, DR alpha)
- ITGAX (integrin subunit alpha X)
- MRC1 (mannose receptor C-type 1)

Cell type: M2-Macrophage, kidney
Located in: Interstitium
